# transmembrane transporter binding

Organism: Xenopus tropicalis
Source: Gene Ontology annotations
Aspect: molecular function
Evidence codes: IBA biological aspect of ancestor; IEA electronic annotation; ISS sequence or structural similarity

Binding to a transmembrane transporter, a protein or protein complex that enables the transfer of a substance, usually a specific substance or a group of related substances, from one side of a membrane to the other.

Genes annotated directly (2):
- cbarp (CACN subunit beta associated regulatory protein): enables, IEA; IBA
- usp10 (ubiquitin specific peptidase 10): enables, ISS

Genes annotated directly: enables, IBA (30):
- ankrd16 (ankyrin repeat domain 16)
- ankrd55 (ankyrin repeat domain 55)
- asb12.2 (ankyrin repeat and SOCS box containing 12)
- cav1 (caveolin 1)
- cav3 (caveolin 3, gene 1)
- cav3.2 (caveolin 3, gene 2)
- fhl1 (four and a half LIM domains 1)
- gopc (golgi-associated PDZ and coiled-coil motif containing)
- herpud1 (homocysteine inducible ER protein with ubiquitin like domain 1)
- kcnab1 (potassium channel, voltage gated subfamily A regulatory beta subunit 1)
- kcnab2 (potassium channel, voltage gated subfamily A regulatory beta subunit 2)
- kcnab3 (potassium channel, voltage gated subfamily A regulatory beta subunit 3)
- kcne1 (potassium channel, voltage gated subfamily E regulatory beta subunit 1)
- kcnip1 (Kv channel interacting protein 1)
- LOC100485132
- LOC100489234 (TRPM8 channel-associated factor homolog)
- LOC100496654 (uncharacterized LOC100496654)
- LOC100497775 (ankyrin-3)
- LOC100498358 (TRPM8 channel-associated factor homolog)
- LOC101731703
- lrrc52 (leucine rich repeat containing 52)
- pacs1 (phosphofurin acidic cluster sorting protein 1)
- pacs2 (phosphofurin acidic cluster sorting protein 2)
- pirt (phosphoinositide interacting regulator of transient receptor potential channels)
- rangrf (RAN guanine nucleotide release factor)
- rnf207 (ring finger protein 207)
- scn1b (sodium channel, voltage gated, type I beta subunit)
- scn3b (sodium channel, voltage gated, type III beta subunit)
- scn4b (sodium voltage-gated channel beta subunit 4)
- tnks2 (tankyrase, TRF1-interacting ankyrin-related ADP-ribose polymerase 2)

Identifier: GO:0044325
Parent terms: is a protein binding
